Organism: Xenopus tropicalis
Source: Gene Ontology annotations
Aspect: molecular function
Evidence codes: IBA biological aspect of ancestor

Genes annotated directly (1):
- cast (calpastatin): enables, IBA

GO term: calcium-dependent cysteine-type endopeptidase inhibitor activity
Binds to and stops, prevents or reduces the activity of a calcium-dependent cysteine-type endopeptidase, any enzyme that hydrolyzes peptide bonds in polypeptides by a mechanism in which the sulfhydryl group of a cysteine residue at the active center acts as a nucleophile in a calcium-dependent manner.
Identifier: GO:0010859
Parent terms: is a cysteine-type endopeptidase inhibitor activity
